# Osteoarthritis

Organism: Homo sapiens
Source: miEAA, MNDR precursor

microRNAs (550):
hsa-mir-584 hsa-mir-1271 hsa-mir-1258 hsa-mir-155 hsa-mir-451b hsa-mir-1275 hsa-mir-212 hsa-mir-486-1 hsa-let-7f-2 hsa-mir-153-2 hsa-mir-641 hsa-mir-1245a hsa-mir-551a hsa-mir-526a-1 hsa-mir-1302-1 hsa-mir-548a-2 hsa-mir-382 hsa-mir-30a hsa-mir-181a-2 hsa-mir-942 hsa-mir-3196 hsa-mir-381 hsa-mir-1207 hsa-mir-744 hsa-mir-338
hsa-mir-320b-2 hsa-mir-320c-2 hsa-mir-657 hsa-mir-650 hsa-mir-323a hsa-mir-378g hsa-mir-548b hsa-mir-34c hsa-mir-324 hsa-mir-595 hsa-mir-520f hsa-mir-200b hsa-mir-624 hsa-mir-187 hsa-mir-30d hsa-mir-136 hsa-mir-632 hsa-mir-527 hsa-mir-509-2 hsa-mir-144 hsa-mir-335 hsa-mir-302e hsa-mir-363 hsa-mir-503 hsa-mir-3179-1
hsa-mir-373 hsa-mir-151b hsa-mir-933 hsa-mir-614 hsa-mir-1231 hsa-mir-944 hsa-mir-92a-1 hsa-mir-103b-1 hsa-mir-378i hsa-let-7d hsa-mir-1302-4 hsa-mir-217 hsa-mir-512-2 hsa-mir-550b-2 hsa-mir-450a-1 hsa-mir-1302-2 hsa-mir-662 hsa-mir-384 hsa-mir-1303 hsa-mir-518e hsa-mir-410 hsa-mir-664a hsa-mir-30c-2 hsa-mir-194-1 hsa-mir-218-2
hsa-mir-320e hsa-mir-1297 hsa-mir-124-1 hsa-mir-3163 hsa-mir-101-1 hsa-mir-1972-1 hsa-mir-190a hsa-mir-1184-1 hsa-mir-374a hsa-mir-659 hsa-mir-628 hsa-mir-103a-2 hsa-mir-612 hsa-mir-133a-1 hsa-mir-874 hsa-mir-433 hsa-mir-221 hsa-mir-548d-2 hsa-mir-658 hsa-mir-190b hsa-mir-10b hsa-mir-196a-2 hsa-mir-1181 hsa-mir-197 hsa-mir-941-1
hsa-mir-378h hsa-mir-1285-1 hsa-mir-647 hsa-mir-23a hsa-mir-431 hsa-mir-148a hsa-mir-661 hsa-mir-107 hsa-mir-1827 hsa-mir-519d hsa-mir-1301 hsa-mir-3179-3 hsa-mir-1246 hsa-mir-500b hsa-mir-137 hsa-mir-9-3 hsa-mir-550b-1 hsa-mir-605 hsa-mir-429 hsa-mir-1247 hsa-mir-103a-1 hsa-mir-34a hsa-mir-3130-1 hsa-mir-622 hsa-mir-24-2
hsa-mir-598 hsa-mir-29a hsa-mir-95 hsa-mir-191 hsa-mir-501 hsa-mir-455 hsa-mir-7-1 hsa-mir-766 hsa-mir-514a-1 hsa-mir-610 hsa-mir-194-2 hsa-mir-128-1 hsa-mir-519e hsa-mir-329-1 hsa-mir-369 hsa-mir-31 hsa-mir-2355 hsa-mir-655 hsa-mir-567 hsa-mir-196b hsa-mir-22 hsa-mir-1245b hsa-mir-193a hsa-mir-663a hsa-mir-513a-2
hsa-mir-1915 hsa-mir-506 hsa-mir-138-2 hsa-mir-520d hsa-mir-708 hsa-mir-599 hsa-mir-1236 hsa-mir-379 hsa-mir-218-1 hsa-mir-143 hsa-mir-10a hsa-mir-141 hsa-mir-154 hsa-mir-767 hsa-mir-668 hsa-mir-127 hsa-mir-1302-3 hsa-mir-16-1 hsa-mir-1471 hsa-mir-302f hsa-mir-92b hsa-mir-938 hsa-mir-569 hsa-mir-302d hsa-mir-449a
hsa-mir-1180 hsa-mir-600 hsa-mir-215 hsa-mir-181a-1 hsa-mir-424 hsa-mir-1249 hsa-mir-422a hsa-mir-376a-2 hsa-mir-378e hsa-mir-378d-2 hsa-mir-505 hsa-mir-758 hsa-mir-513a-1 hsa-mir-490 hsa-mir-323b hsa-mir-297 hsa-mir-365b hsa-mir-593 hsa-mir-29b-2 hsa-let-7a-3 hsa-mir-516a-2 hsa-mir-873 hsa-mir-27a hsa-mir-21 hsa-mir-105-2
hsa-mir-130b hsa-mir-509-1 hsa-mir-147b hsa-mir-30c-1 hsa-mir-935 hsa-mir-448 hsa-mir-133a-2 hsa-mir-941-4 hsa-mir-7-3 hsa-mir-492 hsa-mir-370 hsa-mir-204 hsa-mir-125b-1 hsa-mir-550a-1 hsa-mir-302c hsa-mir-3151 hsa-mir-298 hsa-mir-20a hsa-mir-33b hsa-mir-147a hsa-mir-17 hsa-mir-296 hsa-mir-520e hsa-mir-19a hsa-mir-629
hsa-mir-181d hsa-mir-193b hsa-mir-518a-2 hsa-mir-4257 hsa-mir-223 hsa-mir-521-2 hsa-mir-372 hsa-mir-885 hsa-mir-1469 hsa-mir-378c hsa-mir-320c-1 hsa-mir-339 hsa-mir-625 hsa-mir-574 hsa-mir-499a hsa-mir-617 hsa-mir-378f hsa-mir-603 hsa-mir-1-1 hsa-mir-452 hsa-mir-517a hsa-mir-337 hsa-mir-616 hsa-mir-499b hsa-mir-1273c
hsa-mir-615 hsa-mir-652 hsa-mir-539 hsa-mir-208b hsa-mir-106a hsa-mir-489 hsa-mir-483 hsa-mir-122 hsa-mir-769 hsa-mir-514a-3 hsa-mir-376a-1 hsa-mir-521-1 hsa-mir-582 hsa-mir-320d-1 hsa-mir-611 hsa-mir-518b hsa-mir-520g hsa-mir-504 hsa-let-7c hsa-mir-29b-1 hsa-mir-638 hsa-mir-128-2 hsa-mir-513c hsa-mir-383 hsa-mir-19b-2
hsa-mir-548a-1 hsa-mir-29c hsa-mir-23b hsa-mir-487a hsa-mir-671 hsa-mir-371a hsa-mir-376b hsa-mir-522 hsa-mir-345 hsa-mir-301b hsa-mir-302a hsa-mir-329-2 hsa-mir-99b hsa-mir-325 hsa-mir-216b hsa-mir-608 hsa-mir-222 hsa-mir-636 hsa-mir-544a hsa-mir-200c hsa-mir-192 hsa-mir-765 hsa-mir-497 hsa-mir-660 hsa-mir-519c
hsa-mir-374b hsa-mir-601 hsa-mir-146a hsa-mir-630 hsa-mir-510 hsa-mir-199a-1 hsa-mir-621 hsa-mir-185 hsa-mir-346 hsa-mir-214 hsa-mir-216a hsa-mir-711 hsa-mir-195 hsa-let-7b hsa-mir-151a hsa-mir-1302-6 hsa-let-7a-2 hsa-mir-211 hsa-mir-302b hsa-mir-511 hsa-mir-34b hsa-mir-300 hsa-mir-520h hsa-mir-502 hsa-mir-16-2
hsa-mir-518a-1 hsa-mir-941-3 hsa-mir-25 hsa-mir-449b hsa-mir-103b-2 hsa-mir-378d-1 hsa-mir-320b-1 hsa-mir-198 hsa-mir-181b-2 hsa-mir-760 hsa-mir-125b-2 hsa-mir-301a hsa-mir-520a hsa-mir-148b hsa-mir-1286 hsa-mir-509-3 hsa-mir-1290 hsa-mir-1-2 hsa-mir-516b-2 hsa-mir-377 hsa-mir-648 hsa-mir-451a hsa-mir-518f hsa-mir-1323 hsa-mir-542
hsa-mir-544b hsa-mir-575 hsa-mir-182 hsa-mir-1227 hsa-mir-99a hsa-mir-627 hsa-mir-19b-1 hsa-mir-18b hsa-mir-92a-2 hsa-mir-9-1 hsa-mir-526b hsa-mir-591 hsa-mir-592 hsa-mir-326 hsa-mir-520b hsa-mir-1293 hsa-mir-493 hsa-mir-3130-2 hsa-mir-93 hsa-mir-432 hsa-mir-196a-1 hsa-mir-3148 hsa-mir-1202 hsa-mir-646 hsa-mir-2110
hsa-mir-9-2 hsa-mir-515-2 hsa-mir-532 hsa-mir-488 hsa-mir-718 hsa-mir-548d-1 hsa-mir-619 hsa-mir-7-2 hsa-mir-125a hsa-mir-1260a hsa-mir-1233-1 hsa-mir-100 hsa-mir-484 hsa-mir-1296 hsa-mir-500a hsa-mir-153-1 hsa-mir-449c hsa-let-7a-1 hsa-mir-1233-2 hsa-mir-450b hsa-mir-450a-2 hsa-let-7f-1 hsa-mir-561 hsa-mir-186 hsa-mir-512-1
hsa-mir-596 hsa-mir-132 hsa-mir-495 hsa-mir-98 hsa-mir-642b hsa-mir-199b hsa-mir-181c hsa-mir-26a-1 hsa-mir-24-1 hsa-mir-1229 hsa-mir-1322 hsa-mir-523 hsa-mir-101-2 hsa-mir-105-1 hsa-mir-922 hsa-mir-516a-1 hsa-mir-550a-2 hsa-mir-519b hsa-mir-633 hsa-mir-508 hsa-mir-135b hsa-mir-425 hsa-mir-135a-2 hsa-mir-32 hsa-mir-4306
hsa-mir-331 hsa-mir-27b hsa-mir-33a hsa-mir-208a hsa-mir-96 hsa-mir-1305 hsa-mir-548a-3 hsa-mir-564 hsa-mir-552 hsa-mir-491 hsa-mir-106b hsa-mir-409 hsa-mir-548c hsa-mir-30e hsa-mir-637 hsa-mir-635 hsa-mir-519a-2 hsa-mir-520c hsa-mir-140 hsa-mir-514a-2 hsa-mir-375 hsa-mir-149 hsa-mir-571 hsa-mir-577 hsa-mir-1302-8
hsa-mir-342 hsa-mir-421 hsa-mir-378b hsa-mir-199a-2 hsa-mir-1179 hsa-mir-330 hsa-mir-205 hsa-mir-365a hsa-mir-20b hsa-mir-3186 hsa-mir-15a hsa-mir-1909 hsa-mir-124-3 hsa-mir-1285-2 hsa-mir-518c hsa-mir-202 hsa-let-7g hsa-mir-200a hsa-mir-150 hsa-mir-1302-5 hsa-mir-378a hsa-mir-1287 hsa-mir-423 hsa-mir-454 hsa-mir-1302-7
hsa-mir-524 hsa-mir-3179-2 hsa-mir-18a hsa-mir-1256 hsa-mir-184 hsa-mir-1183 hsa-mir-642a hsa-mir-145 hsa-mir-139 hsa-mir-545 hsa-mir-589 hsa-mir-367 hsa-mir-1266 hsa-mir-26b hsa-mir-1234 hsa-mir-152 hsa-mir-134 hsa-mir-126 hsa-mir-361 hsa-mir-30b hsa-let-7e hsa-mir-411 hsa-mir-2861 hsa-mir-494 hsa-mir-181b-1
hsa-mir-572 hsa-mir-526a-2 hsa-mir-1224 hsa-mir-485 hsa-mir-517c hsa-mir-129-1 hsa-mir-515-1 hsa-mir-142 hsa-mir-15b hsa-mir-183 hsa-mir-188 hsa-mir-570 hsa-mir-675 hsa-mir-519a-1 hsa-mir-320a hsa-mir-3940 hsa-mir-583 hsa-mir-135a-1 hsa-mir-513b hsa-mir-129-2 hsa-mir-640 hsa-mir-362 hsa-mir-130a hsa-mir-1299 hsa-mir-124-2
hsa-mir-663b hsa-mir-654 hsa-mir-210 hsa-mir-487b hsa-mir-320d-2 hsa-mir-28 hsa-mir-498 hsa-mir-224 hsa-mir-328 hsa-mir-340 hsa-mir-138-1 hsa-mir-376c hsa-mir-550a-3 hsa-let-7i hsa-mir-26a-2 hsa-mir-602 hsa-mir-203a hsa-mir-507 hsa-mir-1228 hsa-mir-525 hsa-mir-590 hsa-mir-299 hsa-mir-557 hsa-mir-146b hsa-mir-516b-1
